Organism: Homo sapiens
Source: Harmonizome dataset GeneRIF Biological Term Annotations
Set type: biological term
Association: gene-biological term associations from literature-supported statements describing functions of genes
Measurement: association by literature curation

Genes (14):
- ATP2A1 (ATPase sarcoplasmic/endoplasmic reticulum Ca2+ transporting 1)
- ATP2B2 (ATPase plasma membrane Ca2+ transporting 2)
- CACNA1S (calcium voltage-gated channel subunit alpha1 S)
- CAPN1 (calpain 1)
- CLN3 (CLN3 lysosomal/endosomal transmembrane protein, battenin)
- DYSF (dysferlin)
- GAPDH (glyceraldehyde-3-phosphate dehydrogenase)
- NOS1 (nitric oxide synthase 1)
- NOS2 (nitric oxide synthase 2)
- RYR1 (ryanodine receptor 1)
- SCN1B (sodium voltage-gated channel beta subunit 1)
- SCN5A (sodium voltage-gated channel alpha subunit 5)
- SPTAN1 (spectrin alpha, non-erythrocytic 1)
- TRPV2 (transient receptor potential cation channel subfamily V member 2)

Gene list: sarcolemmal
